Set: r6 part of the cochlear column
Species: Mus musculus (genes given as human orthologs)
Database: Harmonizome dataset Allen Brain Atlas Adult Mouse Brain Tissue Gene Expression Profiles
Set type: tissue
Association: gene-tissue associations by differential expression of gene across tissues
Measurement: gene expression by in situ hybridization

High expression (1630):
ST13, LOXL4, LVRN, S1PR2, PHPT1, C8orf82, CCL20, FKBP7, ALPL, TMEM26, PCYT2, PYROXD1, CST9L, TSSK3, EPM2A, RAP2C, STARD13, YAE1, LIAT1, MIOS, TARS2, OR2T1, CENPU, PCF11, CCDC157,
ABCC1, NOL8, UBXN10, SPAST, DISP1, SPG11, ACADSB, ACE2, CLTB, DNAJC19, TIE1, UQCR11, FSTL3, TRNAU1AP, ARL3, EPAS1, ATG16L2, C12orf60, CLDN18, SLC16A9, QRFPR, CARD9, TRIM17, CRTAP, PRRG3,
FKBP9, HMGCL, ZKSCAN8, PTGDS, DSG1, KCNJ13, TAS2R39, EIF2A, ADAMTSL5, NPAT, CYBA, ECM1, TEX12, TBATA, NOTCH2, TP53BP2, TMEM232, UNC13D, ADAM2, C5orf52, CYSLTR1, ZNF454, INIP, UPP1, FAM234A,
OR6B1, ARMC2, PRXL2A, FADS2, ABRAXAS2, OTX2, ATP5PD, RNASEH2C, NME8, PLK3, LPAR2, STXBP4, MARCHF3, ACO2, DQX1, ETV2, ESS2, R3HCC1L, RAB11B, PGPEP1, CDNF, SSH1, PDLIM4, IP6K3, INPP1,
SLC31A2, LIF, LSM14A, SMAD7, C2orf42, MRPS10, LDAF1, ENPEP, GP1BA, OR13D1, ERCC3, MELTF, MTUS2, LCP1, RCBTB1, CNOT2, EVI2B, JHY, ADGRF3, MRPL1, ZNF764, TMEM147, ATRAID, CPSF4, CFAP65,
ABHD4, DHTKD1, ALDH6A1, ZSWIM7, LIM2, EPHX4, GSTM5, PREP, MGMT, THYN1, ACOX2, S1PR4, SCX, MGP, COL4A4, GLUD1, MPI, ESM1, INO80C, LOC81691, F9, PLLP, ADORA2B, FBXW10, DNAJC1,
RAB2B, GCM1, FRMPD1, MRPL17, FAM110C, TRPM3, NIBAN2, TMEM101, ACAA2, ACKR4, SYPL1, AMPD2, CDK19, BRS3, CHRAC1, GUCA2A, MMP2, IQCE, CMTM8, EFEMP2, F2RL3, BMPR1A, NFE2L1, ZBTB48, FST,
CTNND1, TRPV4, TSPO, NEDD1, CASP9, ANKH, ZCCHC8, MIGA1, CLEC6A, CCND3, ANAPC1, RANBP10, TMEM72, RBM8A, C1QA, SNTA1, FBLN5, FANCM, C5orf15, RCOR1, PABIR1, DHX40, COX6B1, DLX5, HEPH,
SMYD4, MAPK14, SEC11C, NIFK, XPA, NFYA, PRXL2C, CTNNA1, IMPG2, NQO2, HECA, SDS, TRPC7, WFDC2, C5AR1, ITGB7, YIPF3, CCR9, KPTN, SSPOP, TMEM260, GGACT, NELL1, HPDL, HOXC5,
SFRP1, ECH1, PTPRH, HSPA5, CLMP, SLC16A4, PDK4, COX7A1, LIPK, GRB7, HOXD8, TNFRSF1A, MITD1, CCDC54, CDH17, SLC4A5, ATP4A, POLE2, TCP11X2, UPF1, RBP1, TMCO5A, PSENEN, ZNF658, EDA2R,
TAX1BP3, NDUFA9, SCPEP1, CEMIP, CCN5, ENPP2, TMEM237, ANXA9, PLIN4, ATP11A, PIGP, C15orf61, TIMD4, ECRG4, LRG1, EPCIP, RIBC1, ST7, CD48, SLC35G1, ACSM2A, YRDC, ENPP6, ELK3, MRPL18,
ANKAR, RUSF1, EPHX1, RCE1, RASIP1, OLIG2, GBP7, DPPA5, GYPC, MMS19, BUB1, IGF2BP2, HEMK1, AREG, OTUD4, IQCF1, CHLSN, CFAP206, SLC39A12, BGN, DAZ2, GPR119, CDH26, CREB5, TBC1D1,
EPN3, DCUN1D1, MYO1C, FBXW9, ABCB8, EMP1, CD74, HOXA9, PRR32, PARVA, INPPL1, AQP5, SLC35B3, MMP14, IL6, CD164, SLC24A5, SELENOP, NDST1, RASSF8, STEAP4, VCAM1, ATAD2B, TREML2, CPXCR1,
CFAP263, CWC22, SOD3, ELOA, MSS51, COL9A3, ITPK1, MLLT1, LKAAEAR1, PATE2, TULP1, DUS2, SATB1, TEAD1, ZFP69, PRPS1L1, TRAF2, RAPGEF3, SMPD1, PKN2, NGDN, TRIM71, GSN, FMO5, FCMR,
OTUD6B, PSAP, OSR1, RNASET2, VAMP8, KCNE2, TALDO1, VASN, PTGIR, MCCC1, PKN3, FOLR1, ETFRF1, LCA5L, GDF7, COX6B2, INSR, SPRY1, ACTR6, FNDC3B, FBN1, SLC5A6, PRRG2, FETUB, NEO1,
NUDT7, TNFRSF12A, OSBPL11, MED4, TRIM6-TRIM34, C8orf74, XCR1, AOX1, MYO1H, TAS2R10, KYAT3, MTHFD1L, ITIH2, NAT2, ZZEF1, CCR5, CBLC, MRGPRX3, CBLIF, WLS, NDUFB2, TFAP2A, KANK2, WDR43, SVBP,
RTEL1, ACE, MARCHF8, CNTD1, HIC1, NRXN1, ALKBH5, CD82, REX1BD, ATP6AP2, CKAP2, HOXB2, TPCN1, MEP1B, GARS1, PHKB, PDHA1, CES3, PHF21A, MFAP4, PRR15, NAAA, SSRP1, GPR174, STEAP1,
CCDC80, PDGFB, NKAPL, CEP70, AHCYL1, ATL3, STK39, NDP, EFEMP1, KIAA1191, NEMP2, GOLGA1, CA2, RHOG, TRMO, LOC100129520, NAT1, NUDT9, BLTP2, WBP4, ZNF217, MYO1D, MAPK1IP1L, TMEM95, GLUL,
ZUP1, PHLDB2, LMCD1, TMEM245, GAS2, OR52D1, SIGLEC1, ENPP5, DELE1, ARMH1, SLC39A13, ICOS, MCOLN3, SLC12A2, SSUH2, ROBO4, FFAR4, IKBIP, FBXW8, EMB, SVEP1, KPLCE, SYTL1, DHX38, CCP110,
REC8, CCDC63, ENTPD5, PTH1R, LYAR, SNAPC4, C18orf54, NUAK2, PKD2, EZR, IL6ST, NOL10, SH3BP5, LRIG2, FBXO16, C5orf34, MRPL58, LRRC39, ELMO3, CDYL, CORO2A, ZAN, MAFB, ASB5, TIMP3,
KLF3, UNC119B, SREBF1, BBS9, ENTPD2, MFRP, CSNK1G2, RHOT2, MZB1, DIP2A, C17orf67, UBE2D2, CTLA4, LYPD3, FNTB, CLDN2, TBC1D9, HMGCS2, MXRA8, CHCHD6, KLHL26, ZFP28, TNS4, ETS1, CCR2,
TUSC1, UBAP1, ZNF383, PLD2, CTBP1, TMEM98, CFAP96, SACK1A, ITGB8, CCPG1, OR11L1, STAC2, CYP4A22, LYRM9, HGH1, MRRF, SYVN1, NWD1, MACROH2A2, CEP85, LRRC1, NSL1, LAPTM4A, ATP7A, TFDP2,
PAG1, ADGRG4, SULF1, FAM120A, GNAT3, ADGRG3, DEPDC5, ANKRD60, REG3A, KLHL12, SEMA3B, CALML4, RNF185, MXD3, ZBTB26, BRF1, CFAP97, ALS2CL, LGALS3BP, STX17, CFAP54, ERCC6L, F2, TLR1, ZNF354C,
CNST, UBE2A, LOC152586, TUT7, RNASE6, TMEM108, ADGRA3, ATAD2, MNMIP1, SORBS3, ADGRA2, SLC2A5, RLBP1, APP, RASGRP4, TCAP, SUV39H2, CMTM5, INTS1, FSAF1, NPHP4, UBL5, TSSK1B, PBXIP1, DRAM2,
PIGM, CC2D1B, ERI2, LOC646862, SLC25A30, GJC3, VIRMA, CCR1, EEF2, LPAR3, ATP6V1B1, TGS1, MIEF1, NUMA1, TMEM177, NKPD1, HIP1, NCR1, SDR9C7, DXO, KRT5, INHBB, CFAP91, DHRS3, RHOBTB3,
FGD4, SUCLG2, APLP2, MAP2K6, PPFIBP2, CDH3, CSRNP2, TYW5, CARNS1, ARL11, LPAR5, OPTN, CP, ACTL7A, C1orf115, CAB39L, CDKAL1, ZDHHC5, ACACB, MMUT, NAA40, MAGEB1, MTRR, FBRS, COL8A2,
MIDEAS, TRIM60, TDRD9, CCDC13, USP54, GTF2E2, TKTL1, COL1A2, P2RX7, RIOX1, FAM216B, TAX1BP1, TIPIN, ENTR1, CIMIP6, ACOT12, TRAM1, CCHCR1, CKM, NAALADL2, NDUFA7, PSAT1, SLC27A1, SCAMP4, TFAM,
CDC42BPG, DAD1, GLTP, TICAM1, CD300E, C1QTNF5, TADA2A, NID2, TSG101, SLC25A20, C8B, SLAIN2, MAP3K6, H2AJ, TMC5, CCDC117, PCOLCE, DNAH10, THBS1, IGFBP7, FOXH1, AMOTL2, MORC4, ATG2A, OCLN,
MYBBP1A, COIL, CREB3, MOV10, SPEF1, KLHDC7A, LILRB3, CCT8L2, GGN, F11R, CRB2, MATN3, C9orf78, MRPL27, ZNF174, SYNRG, ZNF12, BLVRB, EFCAB14, CLRN1, MYO7A, MIXL1, ID1, FSHB, ZNF488,
PDS5B, SLC46A1, OSBP, SLC22A14, ADAMTS4, GNG5, LRRK1, COPS8, IL9R, UEVLD, CCDC174, C3orf62, IDH3A, SLC26A2, STX19, BCAR3, SOAT1, NPHS2, LRMDA, EML4, KIF9, ARHGEF19, STIM1, ZNF326, FZD2,
TMEM208, PHLDB1, P4HB, ABCA4, SERPINF1, MORC1, CAT, BST1, SLC39A4, GSTO1, STX18, FKBP14, PACS2, EMILIN3, KDM3B, GAS6, BRD2, SERTAD1, OCA2, N4BP3, SCUBE3, FRMD4A, ECE1, PIPOX, ELOC,
CFAP57, FUCA1, TCAF2, FAM180A, XRCC6, TYMP, FOXD1, GPR137, MAP7, MUC13, TEX46, ACADS, COMMD5, CKB, GCC2, PHOX2B, S100A3, FZD4, PDZK1, MOXD1, S100A16, STRA6, ERI1, JPT2, UACA,
PDLIM2, MYH14, HTR2B, FAF1, ANXA10, UBE2J1, NME3, LOC101928220, TMEM181, FBXL21P, KCNK7, GPR68, ANK1, LPAR4, AXL, SLCO4A1, ATP1A4, MOB1B, DCAF4, CYB561, PRKD3, DEPDC1, BNIP1, ZNF691, CNOT8,
TTR, CASQ1, OLFML1, EMX2, SPIDR, CYP27A1, SRXN1, HNRNPF, LAPTM4B, RAD54L, FOXA2, ZNHIT1, GPR150, SLC29A4, LNX2, CYP4F22, RNASE11, ZNF287, RHOD, WFIKKN2, DEPP1, TINAGL1, PRDX4, MAP3K8, MOBP,
FAM110D, UNC13C, ACTA2, C1RL, RHOBTB1, ST8SIA6, CA12, WDR55, TIMM17A, ME1, HYOU1, CNPY1, FABP12, WNT11, MAPK15, GPR176, ANAPC16, MTHFD1, VPS53, SGK2, RBKS, PHF23, MAPK13, PRPF4, SFXN1,
CERS2, ANKIB1, MAVS, SLC16A1, SOFU1, PLEKHG3, APOA2, WDR86, IBA57, NXPH4, SIRT5, NACA, EXO5, CLDN11, CENPH, INF2, OR51S1, MRPL51, KL, LMNB1, HDAC8, CA14, MS4A1, CCR3, LRP5,
SCYL1, SSR4, ERAP1, PRELP, ATM, ZNF175, MAPKAPK2, PPP2R1B, CCDC60, AK8, ADAT2, DDR2, ALPK1, PLEKHG2, DBT, TNFSF12, DGKK, CYTL1, AGPAT4, PPARG, STARD6, SCLY, ENG, ARHGDIB, DCLK1,
ATP5PO, C16orf46, IGF2BP3, PCGF5, KCNJ10, PPIG, GCK, ESAM, FANK1, STK4, RBM46, CCDC137, GTSF1L, MSH4, RPUSD4, DTX2, SF3A1, MICU3, S100A8, GCM2, DNAJB4, PLPPR1, RNF13, CCDC47, TNMD,
FAP, CROT, CASS4, OGFOD3, DIPK1C, CLDN1, FADS3, SACK1H, LARP4, GATM, CYP1A2, PHACTR2, FRAT2, ARMH3, USO1, PARN, IFT88, BOLA3, KAZALD1, IL1A, CXCR5, ALOX5AP, EIF3G, RPP14, SCARF1,
MPPED2, ICE2, SLC43A1, AQP11, AFG3L2, KIF16B, IRAK1, NUFIP1, SLC16A8, KICS2, IRF1, PITX3, LRFN4, PKHD1, ZDHHC9, PRSS33, PFDN1, TMEM205, NAT9, OR51T1, PLEKHG6, PLCD4, IQUB, DPY19L4, RADX,
SPACA1, DTX1, RFX2, DAAM2, MARK4, KRT75, NAGPA, TBC1D7, CFB, C2orf76, OR51A7, APOOL, TERT, AKR1D1, GUSB, NELFE, HELB, PRSS58, RENBP, SLC25A19, CDC37, PMP22, SLC39A1, POLR3G, MED27,
MTA3, KLHDC8B, CCDC166, LMAN2, COX18, DNAH7, TCAIM, TGFBRAP1, AP5S1, MRS2, OSMR, PROZ, CCDC25, IL36B, ABCC10, SLC26A6, LRRC26, PARD6B, KRT26, IFNAR1, SAMSN1, FBH1, PSMD4, GRK1, SPAG16,
NEK2, ELP4, RIN3, FOXR2, ANLN, WASHC1, COX10, CDC40, KIN, DNAJC18, NDRG1, ADGRE1, STXBP3, ZCWPW2, PLAC8L1, CHID1, TRDMT1, MCRIP2, MSX1, OTUD7B, KIF5B, UBE2W, ITGB4, DAZAP2, SLC35B2,
ICMT, PIGG, NOL11, PAICS, RBM38, TMEM52, COL1A1, ARHGEF12, ZDHHC23, KIAA0513, DNASE1L1, SAA1, TRIOBP, ALDH7A1, RDH5, WSCD1, HAPLN2, CBLB, POU2F3, PTPN7, BMP6, CYS1, TNR, ZFYVE1, ODAD4,
OSTF1, PIK3C2B, ZC3H12B, SGMS2, SEMA7A, RBM45, C12orf71, TNS2, HNF4A, DYNC2LI1, C1QBP, ABCA6, SNAP29, SLC15A3, AS3MT, GORASP1, FZD9, CORO6, MCM8, SGK1, LZTS2, ITIH5, CDT1, ECHS1, NFAT5,
MIPOL1, ZNF397, IFT52, HAX1, EXOSC6, HEG1, ANKRD16, DHX29, MED31, MTHFR, PTPRB, SCYL2, TRPT1, EIF4G2, TGFBR2, SIK2, PRLR, BARD1, TCF23, ARHGEF5, VWA8, NFATC1, CRISPLD2, PSMD12, H2BC10,
FABP2, GLIS3, TEDC2, OSGIN1, NCBP1, MYH11, ADRB2, HS1BP3, ERBB3, GOSR1, POMC, MAG, ADCY7, CRTC3, RAB10, DNAJC3, NHS, FBXO5, KRT7, OR4K2, PDE12, TMEM106C, CA7, BZW2, HOXD3,
PATZ1, YIF1A, VKORC1, NCAPG, ARHGAP25, CLYBL, TSSK2, TRIM3, MRPL33, SDF2, ANGPT2, TMEM218, AQP1, NDE1, CTF1, RASSF7, MAPK4, REXO2, COQ8A, NEMP1, RASSF9, TBC1D16, SLC33A1, ZKSCAN3, EIF5B,
NCAPD2, PAPOLA, TXLNA, TCL1A, CTNNAL1, TCN2, HES6, ACER2, SERPINH1, GCKR, TAS2R14, NXNL2, CEP128, ODAD1, ECM2, BAX, COL8A1, NEURL1B, SCN11A, KRT23, TMEM121B, ITM2A, PARP6, MPP7, ZC3H12C,
DENND6A, KLK6, NDST2, UBE2T, SPARC, HEPACAM2, UBE2F, ACVR2B, PKD1L3, ZNF605, ADCY10, C2orf68, CLTRN, CCDC85A, JUN, HPGD, PITRM1, IL10RA, CRYAB, PROCR, AUH, SKIDA1, ZFYVE26, SUMO3, PDIA4,
NAALAD2, CD2, CPED1, LIFR, FERMT1, FBXW5, AKTIP, ENAM, OR52J3, STK24, PDSS1, POLR3A, FAM161A, RP2, SDHB, HDAC3, MRPS11, KRT18, MRPL13, COL4A6, CASZ1, SLC6A20, NCAPH, PTGFR, DNAAF2,
PSMB6, GUCA1B, STAP2, SOSTDC1, ORC3, GFAP, RPL28, CGNL1, TBC1D10A, TCF21, STK32A, DSP, TNIP3, FSD2, ADA, ZNF275, GPR39, MTARC2, TNNI2, ARMC6, ICAM2, SLC25A39, SCNN1B, RBM15B, BFSP2,
AAR2, ADAMTS1, SP6, GM2A, MEX3A, DCT, ATP6V0A4, PLAAT3, BCAM, ARID5A, ANKRD23, ADPRHL1, BDH2, GNG11, PXMP2, ENTREP1, UCP3, OR6K2, HSD17B12, PCDHGA4, ZNF638, ZBTB35, EPHB2, ABHD3, DMAP1,
CNTN5, MDK, LYSMD3, SHMT1, PDE6D, VPS9D1, AMFR, CD14, TSACC, TOR3A, C6orf120, RNASEH2A, PLA2G10, ZNF800, HBP1, PCMTD2, RAB19, TMPRSS6, LEPR, INTS14, ST6GALNAC4, DAAM1, GFPT2, PHGDH, CLIC4,
ZNF474, H1-8, FAAP24, SERINC5, UBL3, KCNK13, FGF6, OOEP, KDM5C, RABEP2, ATF7IP2, NPR3, NRM, RAX, ADSS1, ANGPT1, FADS6, ACBD6, ZFP62, TMEM143, ERBB2, GLRB, DYNLRB2, CNNM3, GEMIN6,
CACUL1, DRC9, METTL4, FOXJ1, RIMOC1, ASB11, TRAF3IP3, CHCT1, SH3RF1, MCM2, EVA1C, ITGA8, F13A1, UGT2B7, AQP7, NEK6, JAML, WDSUB1, CLEC4D, SDCBP2, PSD2, RMI1, HFE, IFFO1, WDR36,
ARL13B, WDR91, OASL, ARMH4, GTF2F2, INCENP, VPREB3, SPAG7, CCT8, NMNAT1, AP1S2, GPR37, SEC24D, ZFP42, H2AC25, AHR, SLC19A1, IMPA2, MLF1, CFAP299, ELOVL5, SERTAD3, KLC3, MOB3B, TLE3,
FSTL1, GOLPH3L, PALM2AKAP2, TAT, ADGRF2P, LONP2, CCR4, SYCE3, ALKBH1, LACTB2, NDUFB3, EDARADD, TRIR, DDX3Y, CDC34, CSK, ZNF580, MRC2, TTC21A, RNF40, LRRC8A, DNAI4, FBN2, ZCCHC4, SLC38A9,
GATAD2A, DTYMK, RUNX1, OTOP2, TSFM, NCSTN, RUSC2, SNX9, IZUMO1, BCO1, ZNF438, DDX60, EOGT, ELOVL1, BCL2A1, SNX8, VPS37C, SOX13, METTL3, VWA3A, MYL9, UBAC1, LETM1, PYCR3, CILK1,
PARP16, RETREG3, MLST8, TXN, SLC35D4, XRCC2, RXFP4, GLE1, TTI2, MAPK6, AK9, PRSS56, KLHL31, CD6, SFXN5, TMCC3, GPR45, TJP2, PRKRA, IRX1, PDGFA, GLP2R, LIPE, HMX2, CDHR1,
TEX47, SLC16A11, CCNI, MMP20, QKI, LGR6, TBC1D12, TOR1AIP2, HNRNPA2B1, ZNF780A, BDKRB1, CXCR2, CRYBA2, ITGA9, CAMKMT, INSRR, FAM162A, CXCL12, PPP2R1A, EVC2, ARL1, NFKBIE, CXCR3, SLC9A1, INPP5B,
RAI2, NDUFV1, RHOB, CLHC1, CDC25A, CPS1, LRP8, KANK3, DHRS7, GALK1, TEKT5, EEF1AKMT2, ADH7, TMEM65, AGA, KMT2A, ATP1B2, ATP5PB, SLC25A11, ST6GALNAC2, WASHC4, NABP1, REM1, FGB, CHRNE,
GLDN, MREG, CYP2C8, CSF1, PP2D1, CABLES2, CCL2, SH2B1, PKLR, LAMP1, GOLIM4, FAM228B, HABP2, ACSM4, TMEM100, CENPN, GATA4, ITIH1, SNX22, A2M, CLCA1, PLEKHH1, IRF9, DNM3, COLEC12,
NUDT15, SLC22A4, PRDM9, CTDSPL, TMEM266, MOCS3, MPPE1, NUDT21, SLC22A6, DNAJB9, ERLIN2, CENPF, DNAJB12, SLC2A2, SF3B5, ADCK2, PGBD1, GRK2, VPS16, RGS1, CD79A, GRIN2C, USP2, FGFRL1, BCKDHB,
HP, OSM, RWDD3, FAM184A, CYP20A1, CPNE2, VIPAS39, LSAMP, ANKMY1, SNX2, UBR4, KIRREL3, ITK, SPATC1, CES4A, BMAL1, FIZ1, GK, UTP4, YIPF6, ATP10B, ARF4, HYLS1, SIRT2, BBS2,
USPL1, RPL11, PAX9, TMEM71, HGFAC

Low expression (12):
ZNF146, SCN2A, PRRC2B, PDIA2, CEACAM20, GNGT2, VPS51, CNGB3, PTPRO, USP43, C9orf43, SAG
